# LINC00543

Organism: Homo sapiens
Source: Enrichr library lncHUB lncRNA Co-Expression
Set type: genes whose expression correlates most with the named gene across public RNA-seq samples
Resource: https://amp.pharm.mssm.edu/lnchub/

Genes (100):
- GUCY2C (guanylate cyclase 2C)
- FABP1 (fatty acid binding protein 1)
- SLC35C1 (solute carrier family 35 member C1)
- MOGAT3 (monoacylglycerol O-acyltransferase 3)
- GJB1 (gap junction protein beta 1)
- SLC39A5 (solute carrier family 39 member 5)
- CCL15 (C-C motif chemokine ligand 15)
- SEMA4G (semaphorin 4G)
- HDHD3 (haloacid dehalogenase like hydrolase domain containing 3)
- LLGL2 (LLGL scribble cell polarity complex component 2)
- APOBEC1 (apolipoprotein B mRNA editing enzyme catalytic subunit 1)
- PRAP1 (proline rich acidic protein 1)
- GPT (glutamic--pyruvic transaminase)
- DOK4 (docking protein 4)
- ADAP1 (ArfGAP with dual PH domains 1)
- ACADS (acyl-CoA dehydrogenase short chain)
- KLC4 (kinesin light chain 4)
- CDHR5 (cadherin related family member 5)
- HNF1A (HNF1 homeobox A)
- TRIM10 (tripartite motif containing 10)
- FOXD2 (forkhead box D2)
- PDSS1 (decaprenyl diphosphate synthase subunit 1)
- IL22RA1 (interleukin 22 receptor subunit alpha 1)
- PTPRH (protein tyrosine phosphatase receptor type H)
- CAPN10 (calpain 10)
- MPST (mercaptopyruvate sulfurtransferase)
- GPX2 (glutathione peroxidase 2)
- PLS1 (plastin 1)
- BCL2L15 (BCL2 like 15)
- MNX1 (motor neuron and pancreas homeobox 1)
- LGALS4 (galectin 4)
- HNF4G (hepatocyte nuclear factor 4 gamma)
- GMDS (GDP-mannose 4,6-dehydratase)
- TMEM45B (transmembrane protein 45B)
- MUC13 (mucin 13, cell surface associated)
- BAIAP2L2 (BAR/IMD domain containing adaptor protein 2 like 2)
- USH1C (USH1 protein network component harmonin)
- MLXIPL (MLX interacting protein like)
- SLC35D2 (solute carrier family 35 member D2)
- TRIM15 (tripartite motif containing 15)
- MYORG (myogenesis regulating glycosidase)
- ARSL (arylsulfatase L)
- TMEM150B (transmembrane protein 150B)
- MOGAT2 (monoacylglycerol O-acyltransferase 2)
- SPIRE2 (spire type actin nucleation factor 2)
- SGK2 (serum/glucocorticoid regulated kinase 2)
- PHGR1 (proline, histidine and glycine rich 1)
- PCK2 (phosphoenolpyruvate carboxykinase 2, mitochondrial)
- A1CF (APOBEC1 complementation factor)
- TST (thiosulfate sulfurtransferase)
- CDX2 (caudal type homeobox 2)
- MISP (mitotic spindle positioning)
- SLC67A1 (solute carrier family 67 member 1)
- NR1I2 (nuclear receptor subfamily 1 group I member 2)
- EFNA2 (ephrin A2)
- FOXA2 (forkhead box A2)
- ACSL5 (acyl-CoA synthetase long chain family member 5)
- LRRC66 (leucine rich repeat containing 66)
- HNF4A (hepatocyte nuclear factor 4 alpha)
- C12orf43 (chromosome 12 open reading frame 43)
- MCRIP2 (MAPK regulated corepressor interacting protein 2)
- PPP1R14D (protein phosphatase 1 regulatory inhibitor subunit 14D)
- ATP10B (ATPase phospholipid transporting 10B (putative))
- MGAT4B (alpha-1,3-mannosyl-glycoprotein 4-beta-N-acetylglucosaminyltransferase B)
- ASCL2 (achaete-scute family bHLH transcription factor 2)
- CDH17 (cadherin 17)
- CES2 (carboxylesterase 2)
- MYO1A (myosin IA)
- ZNF511-PRAP1 (ZNF511-PRAP1 readthrough)
- GPR35 (G protein-coupled receptor 35)
- FUT5 (fucosyltransferase 5)
- CDX1 (caudal type homeobox 1)
- PDX1 (pancreatic and duodenal homeobox 1)
- SLC67A1-AS (SLC67A1 antisense RNA)
- DHRS11 (dehydrogenase/reductase 11)
- PGCKA1 (PDCD10 and GCKIII kinases associated 1)
- CLRN3 (clarin 3)
- R3HDML (R3H domain containing like)
- ANKS4B (ankyrin repeat and sterile alpha motif domain containing 4B)
- ASL (argininosuccinate lyase)
- CALML4 (calmodulin like 4)
- ESRRA (estrogen related receptor alpha)
- FOXA3 (forkhead box A3)
- TSPAN8 (tetraspanin 8)
- MYO7B (myosin VIIB)
- HSD17B2 (hydroxysteroid 17-beta dehydrogenase 2)
- VIL1 (villin 1)
- COX19 (cytochrome c oxidase assembly factor COX19)
- B3GNT3 (UDP-GlcNAc:betaGal beta-1,3-N-acetylglucosaminyltransferase 3)
- BCL2L14 (BCL2 like 14)
- ANKRD40CL (ANKRD40 C-terminal like)
- EPS8L3 (EPS8 signaling adaptor L3)
- TRABD2A (TraB domain containing 2A)
- C3orf85 (chromosome 3 open reading frame 85)
- HKDC1 (hexokinase domain containing 1)
- DGAT1 (diacylglycerol O-acyltransferase 1)
- GLYCTK (glycerate kinase)
- FGFR4 (fibroblast growth factor receptor 4)
- TTC38 (tetratricopeptide repeat domain 38)
- TM4SF5 (transmembrane 4 L six family member 5)
